Organism: Macaca mulatta
Source: Gene Ontology annotations
Aspect: biological process
Evidence codes: IEA electronic annotation; ISS sequence or structural similarity

Genes annotated directly (4):
- SKA2 (spindle and kinetochore associated complex subunit 2): involved in, IEA
- SKA1 (spindle and kinetochore associated complex subunit 1): involved in, IEA
- SKA3 (spindle and kinetochore associated complex subunit 3): involved in, IEA
- MOS (MOS proto-oncogene, serine/threonine kinase): involved in, IEA; ISS (happens during female meiosis I)

GO term: establishment of meiotic spindle orientation
Any process that set the alignment of meiotic spindle relative to other cellular structures.
Identifier: GO:0051296
Synonyms: establishment of spindle orientation involved in meiotic cell cycle; meiotic spindle orientation; orienting of meiotic spindle
Parent terms: is a establishment of spindle orientation; is a establishment of meiotic spindle localization
